Disease: Generalized hypopigmentation
Species: Homo sapiens
Database: DisGeNET, all sources
UMLS: C1849923
Class: Finding

Score 0.1 to 0.3 (23):
LYST, SNHG14, MITF, NDN, OCRL, PAH, SKIC2, SNRPN, MKRN3, TP63, HERC2, SKIC3, MKRN3-AS1, PMPCA, LEMD3, NPAP1, MAGEL2, PALB2, PWAR1, SLC24A5, SNORD115-1, PWRN1, SNORD116-1
